mononuclear cell proliferation
Mus musculus, Gene Ontology annotations

The expansion of a mononuclear cell population by cell division. A mononuclear cell is a leukocyte with a single non-segmented nucleus in the mature form.

Identifier: GO:0032943
Parent terms: is a leukocyte proliferation
Child terms with annotated genes: dendritic cell proliferation (2); lymphocyte proliferation (95)
Aspect: biological process
Evidence codes: IMP mutant phenotype

Genes annotated directly (1):
- Tgfb1 (transforming growth factor, beta 1): acts upstream of or within, IMP (occurs in lung) PMID:17481928

Further genes annotated to more specific terms (97):
Abl1 Alkbh5 Armc5 Azi2 Bax Bcl2 Card11 Ccnd3 Cd151 Cd180 Cd19 Cd209a Cd209c Cd209e Cd27 Cd40lg Cd70 Cd79a Cr2 Crip3 Ctps1 Cxcl12 Cxcr4 Dock2 Dock8
Ebi3 Elf4 Emp2 Ephb6 Fkbp1a Fkbp1b Flt3 Fosl2 Fyn Gapt Gja1 Hells Hprt1 Hspd1 Ifnb1 Ighe Il15 Il23a Il7r Il9 Il9r Impdh1 Impdh2 Itgad Itgal
Itgam Itgb2 Kctd9 Lef1 Lilrb4a Lipa Lmbr1l Lyn Malt1 Mef2c Msn Muc19 Myc Ncstn Nfkbiz P2rx7 Pcyt1a Plcl2 Prdx2 Prkcd Psmb10 Ptprc Pura Rag2 Rasgrp1
Rc3h1 Rc3h2 Ripk2 Rps6 Satb1 Shb Slamf1 Slamf6 Slc11a1 Slfn2 Tbk1 Tlr4 Tnfrsf4 Tnfsf18 Tnfsf4 Trp53 Vav1 Vpreb1a Vpreb1b Washc1 Wnt4 Zbtb32
